Organism: Homo sapiens
Source: Harmonizome dataset CCLE Cell Line Gene CNV Profiles
Set type: cell line
Association: gene-cell line associations by copy number variation of gene across cell lines
Measurement: copy number variation by microarray

High copy number (831):
THTPA, MIR208B, TPBG, ROS1, RBM23, HAUS4, UBE3D, MMP14, VGLL2, AJUBA, DSE, NT5DC1, CALHM6, CALHM5, PSMB11, CDH24, RSPH4A, TSPYL4, TSPYL1, PRMT5, CSF3R, CALHM4, CEBPE, GPRC6A, RWDD1,
MRPL52, ZUP1, PSMB5, LRP10, NGDN, ZFHX2, MRPS15, FAM162B, MIR4707, REM2, OSCP1, RFX6, C14orf119, C14orf93, TRAPPC3L, ACIN1, KPNA5, GOPC, DCBLD1, STXBP6, CYP4A11, CC2D1B, PRPF38A, GPX7, ORC1,
CYP4X1, SHISAL2A, COA7, ZYG11B, RNF11, C1orf185, OSBPL9, EPS15, MIR761, CYP4A22, CENPW, ZYG11A, TXNDC12, KTI12, BTF3L4, RAB3B, NRDC, ECHDC2, PODN, CPT2, MAGOH, CZIB, SLC1A7, HEY2, LOC643623,
LOC100507564, SLC7A7, TRMT11, HINT3, FOXE3, FOXD2-AS1, FOXD2, CMPK1, IL25, CMTM5, MYH6, EFS, PABPN1, BCL2L2-PABPN1, SLC7A8, MIR208A, SLC22A17, MYH7, HOMEZ, PPP1R3E, BCL2L2, SNTG2, EDN2, HIVEP3, CYP4B1,
CYP4Z2P, ATPAF1, TEX38, EFCAB14-AS1, EFCAB14, TAL1, PDZK1IP1, LINC00853, STIL, RSPO3, RNF146, ECHDC1, RABGAP1L, RNF217-AS1, HDDC2, DMRTA2, ZFYVE9, TUT4, CYP4Z1, CDKN2C, TRABD2B, TTC39A, TPD52L1, DMRTB1, SLC25A3P1,
FAAHP1, MIR4422, NDC1, DIO1, YIPF1, IFT25, LRP8, SCP2, LINC01343, MIR5095, PLPP3, MIR4255, HPDL, TOE1, MUTYH, NASP, CCDC17, RPS15AP10, MMACHC, CCDC163, PRDX1, TMEM69, GPBP1L1, HECTD3, UROD,
ZSWIM5, MIR30E, MIR30C1, KNCN, MKNK1-AS1, DMBX1, MOB3C, MKNK1, OXA1L, ABHD4, SIX1, SIX4, SIX6, C14orf39, TRMT5, MNAT1, SLC38A6, CDC50B, BAZ1A, DNAJC6, RNF217, SERTAD4BP, HIF1A-AS2, SNAPC1, KLHL27,
PRKAA2, C8B, SKINT1L, NSUN4, FAAH, EGLN3, TTC4, BSND, TMEM61, MIR4426, PCSK9, TSPAN1, LURAP1, POMGNT1, CYB5R5, MRPL37, TMEM59, MIR4781, CDCP2, LDLRAD1, TCEANC2, PARS2, LOC100507634, USP24, GLIS1,
GZMB, EIF2B3, PRORP, PPP2R3C, HIF1A, TMEM53, MIR5584, KIF2C, BEST4, SNORD38B, SNORD38A, RPS8, SNORD46, SNORD55, MIR5581, BTBD19, DYNLT4, DNALI1, MEAF6, PLK3, GNL2, RSPO1, ZC3H12A, GRIK3, LITATS1,
PTCH2, AKR1A1, LINC01144, TESK2, SLFNL1-AS1, CTPS1, SLFNL1, SCMH1, ARMH1, NFYC-AS1, CITED4, KCNQ4, SF3A3, PRKCH, ALG6, FOXD3, DLEU2L, ITGB3BP, LINC00466, PGM1, FAF1, AK4, ANGPTL3, ELAVL4, SYT16,
BEND5, SLC5A9, FYB2, C8A, AKIRIN1, MROH7, NDUFS5, RRAGC, MYCBP, MROH7-TTC4, UQCRH, LRRC41, RAD54L, MIR4794, SSBP3, TTC22, EAPP, PSMA6, RALGAPA1, NFKBIA, INSM2, BRMS1L, LINC03033, SNIP1, CDCA8,
AIRIM, DMAP1, KLF17, ERI3, RNF220, RIMS3, NFYC, EPHA10, MIR3659, MTF1, YRDC, C1orf122, MANEAL, POU3F1, FHL3, UTP11, INPP5B, MAST2, CFL2, SFTA3, MBIP, PTCSC3, PRKN, MIR101-1, MIR3671,
ROR1, DHCR24, ATG4C, FAM133DP, USP1, DOCK7, L1TD1, TM2D1, KANK4, AKAP6, TACSTD2, OMA1, RHBDL2, GJA9, MACF1, GJA9-MYCBP, FAM151A, SPTSSA, RAVER2, CACHD1, STRN3, AP4S1, MIR624, ARHGAP5-AS1, SNX6,
HECTD1, B4GALT2, DPH2, CCDC24, IPO13, ATP6V0B, ARTN, ZFP69, SMAP2, EXO5, ZNF684, ZFP69B, DTD2, GPR33, C1orf210, EFCAB7, PPCS, GLOD4, DAB1, MARCKS, MROCKI, NFIA, ARHGAP5, NPAS3, HSD52,
JUN, JUN-DT, MYSM1, IGBP1P1, FAM177A1, ACOT11, MIR4711, CYP2J2, HOOK1, HEATR5A, SLC6A9, HYI, PTPRF, TMEM125, TMCO2, ZMPSTE24, COL9A2, PPIH, CCDC30, YBX1, CLDN19, P3H1, LOC100129924, ZNF691, C1orf50,
SVBP, ERMAP, SLC2A1-DT, MED8, SZT2, ZMYND12, C1orf87, RFPL4B, HDAC2, HS3ST5, NUBPL, UBE2U, PABPC4, PPIEL, SNORA55, FAM74A1, SRP54, PPT1, BMP8A, KDM4A, KDM4A-AS1, CFAP57, SPATA31A1, CFAP144, EBNA1BP2,
CDC20, ELOVL1, SLC2A1, RIMKLA, ST3GAL3, FAM229B, TUBE1, CCN6, LAMA4, KIF15, ZNF501, KIAA1143, ZNF502, PTH1R, MYL3, NRADDP, CCDC12, MPL, TIE1, MIR564, TMEM42, ZDHHC3, FOXJ3, GUCA2A, GUCA2B,
TGM4, XCR1, CCR1, CXCR6, LARS2-AS1, LIMD1-AS1, LIMD1, LARS2, SCAP, AGBL4, NT5C1A, HEYL, GJA1, COL10A1, TPI1P3, FYN, ELP6, CAP1, RLF, SEMA6D, SLC6A20, CCR9, EXOSC7, CLEC3B, CDCP1,
NBEAL2, RTP3, CCR5, CCR3, CCR2, LINC02880, FRK, TMEM158, SETD2, LTF, CCRL2, SACM1L, TOPAZ1, FYCO1, NKAIN2, PTPN23, HSF2, ASF1A, MIR548B, MCM9, JAK1, KIF9, RBFOX1, SERINC1, CSPG5,
ZNF660, ZNF197, ZNF35, MIR1226, HPCAL4, STK10, TBC1D32, LZTFL1, CRIPTO, LRRC2, LOC285762, TMIE, ALS2CL, PRSS50, LOC100132146, MIR138-1, NUS1, FAM184A, KLHL18, ABHD5, CIMAP2, MAN1A1, TRDN, CLVS2, SMPDL3A,
FABP7, DHX30, MFSD2A, TCAIM, ZNF445, MYLIP, MIR4639, SNRK, ZKSCAN7, LOC100287632, KIF9-AS1, PKIB, OXCT2, BMP8B, PPIE, BRD7P3, PRSS42P, STMND1, SLC35F1, GMPR, SNRK-AS1, ANO10, SMARCC1, MIR4645, CDC25A,
TRIT1, PPP1R3G, MIR3691, RPP40, FAM226A, FAM226B, LYRM4, CEP85L, MAP4, POMGNT2, GASK1A, FOXQ1, SEC22C, SS18L2, VIPR1, ATXN1, NRN1, RBM24, F13A1, ECI2, DTNBP1, PRP4K, FAM217A, FAM50B, TEX56P,
GMDS-DT, FOXF2, SERPINB1, LINC01600, MYCL, SLC35B3, PLN, HULC, LOC100506207, CAP2, CDYL, LYZL4, LOC100130357, TBC1D7, SSR1, SNRNP48, DSP, FOXC1, HIGD1A, ACKR2, CYP8B1, KRABD1, ZNF662, NKTR, WRNIP1,
TUBB2B, SERPINB9P1, LOC100507194, TUBB2A, BPHL, SERPINB6, LINC01011, SERPINB9, ZBTB47, KLHL40, CCDC13, CCDC13-AS1, KDM1B, GFOD1, HHATL, HTATSF1P2, RIPK1, NQO2, FAM8A1, CD83, MCUR1, RANBP9, NOL7, CCK, BMP6,
APRG1, PXDC1, MYLK4, RNF182, PSMG4, SCARNA27, EEF1E1, TXNDC5, BLOC1S5, EEF1E1-BLOC1S5, PIP5K1P1, TPMT, NHLRC1, BLOC1S5-TXNDC5, MAK, TMEM14B, TMEM14C, PHACTR1, NUP153, HIVEP1, GMNN, C6orf62, SIRT5, EDN1, RREB1,
SYCP2L, GCM2, TFAP2A-AS1, TFAP2A, IRF4, C6orf52, USP25, MIR5689, LINC00518, LOC285768, HUS1B, DLG2, RIPOR2, KAAG1, MRS2, GCNT2, TDP2, LY86-AS1, GOLGA4, EIF1B, RIOK1, TRAK1, ELOVL2, ELOVL2-AS1, LY86,
OSBPL10-AS1, DCLK3, EPM2AIP1, ERVFRD-1, SMIM13, GMDS, ADTRP, PAK1IP1, HMGN4, KIAA0319, ALDH5A1, ACOT13, MOBP, TMEM170B, GPLD1, DEK, HDGFL1, BTN3A1, BTN2A2, BTN3A2, ENTPD3, ENTPD3-AS1, RPL14, HFE, H2AC4,
H2AC6, H2BC4, ZNF621, ZNF620, ZNF619, H4C3, H1-6, H3C2, H4C2, TRANK1, H2BC3, H3C3, H1-2, MIR128-2, NEDD9, MLH1, STT3B, SLC22A23, LRRFIP2, CD24, PDCD6IP, H3C1, H4C1, MIR26A1, VILL,
HCG11, LOC285819, BTN1A1, BTN2A1, BTN2A3P, SLC25A38, STAC, UBE2E2, SNORA62, RPSA, SNORA6, PRL, XIRP1, GORASP1, TTC21A, LINC00691, H3C8, H2BC10, EIF1B-AS1, H4C8, H4C6, H4C7, H3C7, H2BC9, CCR8,
CX3CR1, CMAHP, H3C6, H2BC8, H2AC8, H1-3, CLASP2, FBXL2, LRRC42, MIR548A1, WDR48, ZNF860, H1-4, H2BC5, SLC22A14, SLC22A13, MYD88, OXSR1, ACAA1, DLEC1, GADL1, PLCD1, RAB5A, UBP1, SGO1,
EFHB, PP2D1, NRSN1, CSRNP1, SGO1-AS1, NEK10, NR1D2, KIF13A, NKIRAS1, H2BC6, H4C4, H2BC7, H2AC7, H4C5, H3C4, RPL15, TMPPE, CNOT10, NBAT1, ITGA9, SUSD5, THRB-AS1, CRTAP, ID4, CCR4,
GLB1, TRIM71, BTN3A3, OSBPL10, MYRIP, UBE2E1, SOX4, MIR4792, SPATA6, MBOAT1, RNF144B, KAT2B, RARB, OXSM, NGLY1, ULK4, POTEH, MIR4442, TOP2B, SLC4A7, ACVR2B, ACVR2B-AS1, VENTXP7, JARID2, EOMES,
GPD1L, LINC00692, SCN10A, TGFBR2, THRB, LINC00693, OR11H1, CAGE1, LRRC3B, AZI2, CMC1, CMTM6, CMTM8, CMTM7, ARPP21, XYLB, EXOC2, EXOG, DYNC1LI1, SCN11A, CTNNB1, SCN5A, MIR4791, ZCWPW2, OR11H12,
KCNH8, SATB1, ZNF385D, FARS2, CASC15, E2F3

Low copy number (317):
TPRG1L MIR551A NEK7 WRAP73 SLITRK6 CSMD2 SLITRK1 GFOD3P LINC00433 DFFB LINC01134 LINC00353 LRRC47 LINC00559 ARHGEF16 MIR4500HG CEP104 LINC01346 C1orf174 MIR4500 LINC00351 CCDC27 SMIM1 MEGF6 JMJD1C
SLITRK5 TP73 GPAT4 RNU6-69P SPRY2 LINC00333 TMCO4 MIR514A1 MIR1233-1 MIR1233-2 FAM86HP TOR3A MRPS14 RASAL2-AS1 KIAA0040 SEC16B FAM20B TNN SCARNA3 NPHS2 CACYBP ANGPTL1 LOC730102 MIR488 ASTE1
TEX35 MIR4424 C1orf220 COMMD2 ANKUB1 RALGPS2 PRDM16 PIK3R4 COL6A4P2 ATXN2 RNF13 PAPPA2 BRINP2 TAF4 MIR5704 COL6A6 SNORA58 MIR199A2 DNM3OS MIR214 MIR3120 PIGC VAMP4 METTL13 MYOC
FAM163A NUDT16 LOC339874 NUDT16L2P SELE ATP2C1 MRPL3 ANKRD45 LOC730159 KLHL20 PRDX6 TNFSF4 TNFSF18 ASTN1 FASLG SUCO C1orf105 TOP1P1 FMO2 FMO6P GORAB METTL18 GAS5-AS1 SNORD78 SNORD47
SNORD75 SNORD77 SNORD81 SNORD44 SNORD80 GAS5 SNORD79 SNORD74 ZBTB37 SNORD76 MIR557 RIMS1 PRRX1 MIR1295A MIR1295B FMO3 CENPL RASAL2 FIRRM SCYL3 FARP1 PRRC2C ABL2 SELL CREG1
RC3H1 MPC2 SFT2D2 ANKRD36BP1 TIPRL LOC100505918 XCL2 XCL1 SLC9C2 DARS2 POGK ILDR2 TADA1 MAEL COP1 FMO4 FMO1 CCDC181 LINC01142 BLZF1 SLC19A2 ADCY10 TDRD5 RCSD1 SERPINC1
TBX19 FMO9P DPT GPA33 STYXL2 NTMT2 MIR3119-2 MIR3119-1 TRH LOC100505795 TMCC1-DT LOC440700 F5 MIR3658 ATP1B1 GP9 GPR161 LINC00626 FAM78B MIR921 CNBP RAB43 ISY1 ISY1-RAB43 CD247
LOC100506023 POU2F1 LMX1A TMCO1 RHO H1-8 HMCES COPG1 EFCC1 GPR52 TMCC1 MBD4 SNORA7B IFT122 H1-10-AS1 H1-10 MPZL1 OCLN DHRS4-AS1 DNM3 SELP RPLP1 LOC145837 KIF23 DCAF6
PLXND1 IGDCC3 SKOR1 CALML4 CLN6 PARP16 IQCH-AS1 C15orf61 IGDCC4 SPESP1 MIR4312 ANP32A-IT1 RAB11A SNAPC5 RPL32P3 SNORD18C SNORD18A RPL4 SNORD18B SNORD16 RXRG ALDH9A1 FEM1B SCARNA14 TIPIN
LCTL MIR4511 DENND4A CILP CLPX NEK11 AAGAB MAP2K5 DPP8 EWSAT1 GLCE IQCH EFCAB12 MIR4311 DIS3L SMAD6 SLC24A1 PDCD7 NR2E3 CORO2B ANP32A KIFAP3 LRRC52 MGST3 PBX1
INTS14 KBTBD13 UBAP1L SPG21 ANKDD1A RASL12 SLC51B GAP43 PAQR5 MROH9 PPIB SNX22 LOC400794 LINC00593 THAP10 LARP6 ZWILCH ITGA11 MEGF11 MAP2K1 HACD3 MTFMT PLEKHO2 PIF1 MIR629
TLE3 TNR ADPGK-AS1 PIAS1 SOAT1 SENP8 CT62 RBPMS2 MIR1272 CIAO2A SNX1 MIR630 BBS4 GOLGA6B HIGD2B SMAD3 NOX5 LRRC49 PCLAF HCN4 OAZ2 ADPGK TMEM202 USP3 GRAMD2A
HEXA-AS1 HEXA C2CD4A TMEM236 MIR511 COL6A5 DAPK2 FBXL22 USP3-AS1 C2CD4B CTNND2 REC114 TRIP4 CSNK1G1 MRC1 CD276 INSYN1

Gene list: NCIH2029
disease: carcinoma; small cell lung cancer (lung primary) (Cell Line Ontology, CLO_0008040)
